CAPZB (Homo sapiens): relations recorded in curated interaction databases (part 1 of 2)

CAPZB interacts with AAR2 (BioGRID) [PMID 28515276]; ABCE1 (BioGRID) [PMID 35271311]; ABCF2 (BioGRID) [PMID 35271311]; ABHD18 (BioGRID) [PMID 35271311]; ABRA (BioGRID) [PMID 33961781]; ACAP2 (BioGRID) [PMID 35271311]; ACO2 (BioGRID) [PMID 27684187]; ACOT9 (BioGRID) [PMID 35271311]; ACTA1 (HPRD) [PMID 12488317]; ACTB (IntAct/BioGRID) [PMID 26496610, 30021884, 35271311]; ACTBL2 (BioGRID) [PMID 35271311]; ACTC1 (BioGRID) [PMID 30890647, 35271311]; ACTG1 (BioGRID) [PMID 35271311]; ACTL6A (BioGRID) [PMID 35271311]; ACTN4 (BioGRID) [PMID 35271311]; ACTR10 (BioGRID) [PMID 33961781, 35271311]; ACTR1A (BioGRID) [PMID 33961781, 35271311]; ACTR1B (IntAct/BioGRID) [PMID 28514442, 33961781, 35271311]; ACTR2 (BioGRID) [PMID 35271311]; ACTR3 (BioGRID) [PMID 35271311]; ACTR3B (BioGRID) [PMID 35271311]; ADAR (BioGRID) [PMID 35271311]; ADH5 (BioGRID) [PMID 35271311]; AGR2 (BioGRID) [PMID 30575818]; AGTPBP1 (BioGRID) [PMID 35271311].
CAPZB interacts with AHCY (BioGRID) [PMID 22863883, 35831314]; AIF1L (BioGRID) [PMID 35271311]; AIMP1 (BioGRID) [PMID 35271311]; AKAP8L (BioGRID) [PMID 35271311]; AKT1 (BioGRID) [PMID 35271311]; AKT3 (IntAct/BioGRID) [PMID 30833792]; ALDH18A1 (BioGRID) [PMID 35271311]; ALDH9A1 (BioGRID) [PMID 35271311]; ALDOA (BioGRID) [PMID 35271311]; ALYREF (BioGRID) [PMID 35271311]; AMOT (BioGRID) [PMID 35271311]; ANAPC1 (BioGRID) [PMID 35271311]; ANGPT1 (BioGRID) [PMID 35271311]; ANKRD17 (BioGRID) [PMID 35271311]; ANKRD27 (IntAct) [PMID 20923837]; ANKRD50 (BioGRID) [PMID 35271311]; ANLN (IntAct/BioGRID) [PMID 26496610, 31586073]; ANO7 (BioGRID) [PMID 32176628]; AP1M1 (BioGRID) [PMID 35271311]; AP2A2 (BioGRID) [PMID 35271311]; AP2B1 (BioGRID) [PMID 35271311]; AP3B1 (BioGRID) [PMID 35831314]; AR (BioGRID) [PMID 32814769]; ARAP1 (BioGRID) [PMID 33961781, 35271311]; ARFGAP3 (BioGRID) [PMID 35271311].
CAPZB interacts with ARHGAP17 (BioGRID) [PMID 16678097, 35271311, 35831314]; ARHGEF1 (BioGRID) [PMID 35831314]; ARHGEF18 (BioGRID) [PMID 35831314]; ARHGEF2 (BioGRID) [PMID 35831314]; ARHGEF6 (BioGRID) [PMID 35271311]; ARPC1A (BioGRID) [PMID 35271311]; ARPC1B (BioGRID) [PMID 35271311]; ARPC2 (BioGRID) [PMID 26344197, 35271311]; ARPC3 (BioGRID) [PMID 26344197, 35271311]; ARPC4 (BioGRID) [PMID 35271311]; ARPC5 (BioGRID) [PMID 26344197, 35271311]; ARPC5L (BioGRID) [PMID 26344197, 35271311]; ASF1A (BioGRID) [PMID 35271311]; ASF1B (BioGRID) [PMID 35831314]; ATG14 (BioGRID) [PMID 35271311]; ATP5F1A (BioGRID) [PMID 35271311]; ATP5F1B (BioGRID) [PMID 35271311]; ATXN2 (BioGRID) [PMID 35271311]; ATXN2L (BioGRID) [PMID 35271311]; BAG1 (BioGRID) [PMID 34428256]; BAG2 (BioGRID) [PMID 35271311]; BAG3 (BioGRID) [PMID 20884878]; BAG4 (BioGRID) [PMID 35271311]; BAG5 (BioGRID) [PMID 32850835]; BAIAP2L1 (BioGRID) [PMID 35271311].
CAPZB interacts with BAP1 (BioGRID) [PMID 35446349]; BAZ2A (BioGRID) [PMID 35271311]; BCAR1 (IntAct) [PMID 28007913]; BCAS3 (BioGRID) [PMID 35271311]; BCAS4 (BioGRID) [PMID 35271311]; BCCIP (IntAct/BioGRID/HPRD) [PMID 16169070]; BCL2L1 (BioGRID) [PMID 27684187]; BECN1 (BioGRID) [PMID 35271311]; BICD1 (BioGRID) [PMID 28718761]; BICD2 (BioGRID) [PMID 28718761]; BIRC3 (BioGRID) [PMID 30948266]; BLNK (BioGRID) [PMID 21822214]; BLVRB (BioGRID) [PMID 35271311]; BMI1 (IntAct/BioGRID) [PMID 24457600, 34316702]; BOLA2 (BioGRID) [PMID 35271311]; BOLA2B (BioGRID) [PMID 35271311]; BRCA1 (BioGRID) [PMID 22990118]; BRF1 (BioGRID) [PMID 35271311]; BRPF3 (BioGRID) [PMID 35271311]; BSG (BioGRID) [PMID 35271311]; BTF3 (BioGRID) [PMID 33644029]; BTG3 (BioGRID) [PMID 35271311]; C12orf57 (BioGRID) [PMID 35271311]; C14orf93 (BioGRID) [PMID 35271311]; C15orf39 (BioGRID) [PMID 35271311].
CAPZB interacts with C1QBP (BioGRID) [PMID 35271311]; CABIN1 (BioGRID) [PMID 35271311]; CACYBP (BioGRID) [PMID 35271311]; CAD (BioGRID) [PMID 35271311]; CALD1 (BioGRID) [PMID 35271311]; CALM1 (BioGRID) [PMID 35271311]; CALM2 (BioGRID) [PMID 35271311]; CALM3 (BioGRID) [PMID 35271311]; CAMK2G (BioGRID) [PMID 35271311]; CAP1 (BioGRID) [PMID 35271311]; CAP2 (BioGRID) [PMID 35271311]; CAPRIN1 (BioGRID) [PMID 35271311]; CAPZA1 (IntAct/BioGRID/HPRD) [PMID 12488317, 22863883, 22939629, 26344197, 30021884, 33961781 and 2 more]; CAPZA2 (IntAct/BioGRID) [PMID 22863883, 26186194, 26344197, 26496610, 28514442, 33961781 and 2 more]; CARM1 (BioGRID) [PMID 35831314]; CARMIL1 (BIND/BioGRID) [PMID 16054028, 26344197, 33961781, 35271311]; CARMIL2 (BioGRID) [PMID 33961781, 35271311]; CASC3 (BioGRID) [PMID 35271311]; CBL (BioGRID) [PMID 36470425]; CCDC138 (BioGRID) [PMID 35271311]; CCDC22 (BioGRID) [PMID 35271311]; CCDC33 (IntAct/BioGRID) [PMID 30021884]; CCDC8 (BioGRID) [PMID 24711643]; CCDC93 (BioGRID) [PMID 35271311]; CCNF (BioGRID) [PMID 33729478, 36114006].
CAPZB interacts with CCT2 (BioGRID) [PMID 35271311, 35831314]; CCT3 (BioGRID) [PMID 35271311]; CCT4 (BioGRID) [PMID 35271311]; CCT5 (BioGRID) [PMID 35271311, 35831314]; CCT6A (BioGRID) [PMID 35271311, 35831314]; CCT8 (BioGRID) [PMID 35271311, 35831314]; CCZ1 (BioGRID) [PMID 35271311]; CCZ1B (BioGRID) [PMID 35271311]; CD2AP (BioGRID) [PMID 20697350, 22706086, 33961781, 35271311, 35831314]; CDC27 (BioGRID) [PMID 35271311]; CDC37 (BioGRID) [PMID 35271311]; CDC40 (BioGRID) [PMID 35271311]; CDC42 (IntAct/BioGRID) [PMID 31478661, 31980649]; CDC42EP1 (BioGRID) [PMID 35271311]; CDC5L (BioGRID) [PMID 35271311]; CDC7 (BioGRID) [PMID 35271311]; CDC73 (BioGRID) [PMID 27462432]; CDH1 (BioGRID) [PMID 25468996]; CDK1 (BioGRID) [PMID 35271311]; CDK2 (BioGRID) [PMID 21319273]; CDK9 (BioGRID) [PMID 26209609, 35271311]; CDKAL1 (BioGRID) [PMID 35271311]; CEP170 (BioGRID) [PMID 35271311]; CEP63 (IntAct) [PMID 35709258]; CEPT1 (BioGRID) [PMID 35271311].
CAPZB interacts with CFL1 (BioGRID) [PMID 35271311]; CFL2 (BioGRID) [PMID 35271311]; CFTR (IntAct/BioGRID) [PMID 26618866, 29924966, 35156780, 36012204]; CHCHD3 (BioGRID) [PMID 35271311]; CHEK1 (BioGRID) [PMID 35271311]; CIC (BioGRID) [PMID 29844126]; CIP2A (BioGRID) [PMID 35271311]; CISD2 (BioGRID) [PMID 35271311]; CIT (BioGRID) [PMID 31586073]; CKMT2 (BioGRID) [PMID 35271311]; CLINT1 (BioGRID) [PMID 35271311]; CLIP1 (BioGRID) [PMID 35271311]; CLPB (BioGRID) [PMID 35271311]; CLTA (BioGRID) [PMID 35271311]; CLTC (BioGRID) [PMID 35271311, 35831314]; CNN3 (BioGRID) [PMID 35271311]; CNOT1 (IntAct/BioGRID) [PMID 26496610, 33961781, 34887419, 35271311]; CNOT10 (BioGRID) [PMID 33961781, 35271311]; CNOT11 (BioGRID) [PMID 33961781, 35271311]; CNOT2 (BioGRID) [PMID 26344197, 33961781, 35271311]; CNOT3 (BioGRID) [PMID 33961781, 35271311]; CNOT6 (BioGRID) [PMID 33961781, 35271311]; CNOT6L (BioGRID) [PMID 33961781, 35271311]; CNOT7 (BioGRID) [PMID 33961781, 35271311]; CNOT8 (BioGRID) [PMID 33961781, 35271311].
CAPZB interacts with CNOT9 (BioGRID) [PMID 33961781, 35271311]; COLGALT1 (BioGRID) [PMID 35831314]; COMMD10 (BioGRID) [PMID 35271311]; COMMD6 (BioGRID) [PMID 35271311]; COMMD9 (BioGRID) [PMID 35271311]; COPA (BioGRID) [PMID 35271311]; COPB2 (BioGRID) [PMID 35271311]; COPE (BioGRID) [PMID 35271311]; COPS2 (BioGRID) [PMID 35271311]; COPS3 (BioGRID) [PMID 35271311]; CORO1B (BioGRID) [PMID 35831314]; CORO1C (BioGRID) [PMID 35271311]; COX15 (IntAct/BioGRID) [PMID 29128334]; COX17 (BioGRID) [PMID 35271311]; COX4I1 (BioGRID) [PMID 35271311]; CPSF4 (BioGRID) [PMID 35271311]; CPVL (BioGRID) [PMID 33961781, 35271311]; CRACD (BioGRID) [PMID 33961781, 35271311]; CRACDL (BioGRID) [PMID 35271311]; CREB1 (BioGRID) [PMID 35831314]; CRK (IntAct/BioGRID) [PMID 31980649]; CRKL (BioGRID) [PMID 35271311]; CRNKL1 (BioGRID) [PMID 35271311]; CS (BioGRID) [PMID 35271311]; CSDE1 (BioGRID) [PMID 35271311, 35831314].
CAPZB interacts with CSNK1A1L (BioGRID) [PMID 35271311]; CSNK1D (BioGRID) [PMID 35271311]; CSNK2A1 (BioGRID) [PMID 35271311]; CSNK2B (BioGRID) [PMID 35271311]; CSPG5 (BioGRID) [PMID 35271311]; CTBP1 (IntAct) [PMID 31041561]; CTTN (BioGRID) [PMID 35271311]; CUL2 (BioGRID) [PMID 35831314]; CUL3 (BioGRID) [PMID 35563538]; CUL4B (BioGRID) [PMID 35271311]; CUL7 (BioGRID) [PMID 24711643]; CYFIP2 (BioGRID) [PMID 35271311]; CYLD (BioGRID) [PMID 31067453]; DAP3 (BioGRID) [PMID 35271311]; DAPK1 (IntAct/BioGRID) [PMID 25852190, 32707033]; DAPK3 (BioGRID) [PMID 35271311]; DARS1 (BioGRID) [PMID 35271311]; DARS2 (BioGRID) [PMID 35271311]; DBN1 (IntAct/BioGRID) [PMID 26496610, 35271311]; DBNL (BioGRID) [PMID 35271311]; DCAF1 (BioGRID) [PMID 35271311]; DCAF15 (BioGRID) [PMID 31452512]; DCAF4 (BioGRID) [PMID 30945288]; DCAF7 (BioGRID) [PMID 35271311]; DCTN1 (IntAct/BioGRID) [PMID 26344197, 27173435, 28514442, 33961781, 35271311].
CAPZB interacts with DCTN2 (IntAct/BioGRID) [PMID 26344197, 27173435, 33961781, 35271311]; DCTN3 (BioGRID) [PMID 33961781, 35271311]; DCTN4 (BioGRID) [PMID 26344197, 28718761, 33961781, 35271311]; DCTN5 (BioGRID) [PMID 33961781, 35271311]; DCTN6 (BioGRID) [PMID 26344197, 33961781, 35271311]; DCTPP1 (BioGRID) [PMID 22863883]; DCUN1D5 (BioGRID) [PMID 35271311]; DDB1 (BioGRID) [PMID 35271311]; DDRGK1 (BioGRID) [PMID 32807901]; DDX1 (BioGRID) [PMID 35271311]; DDX17 (BioGRID) [PMID 35271311]; DDX24 (BioGRID) [PMID 35864588]; DDX39B (BioGRID) [PMID 27684187, 35271311]; DDX3X (BioGRID) [PMID 35271311]; DDX5 (BioGRID) [PMID 35271311, 35831314]; DDX53 (BioGRID) [PMID 26344197]; DDX6 (BioGRID) [PMID 35271311]; DECR1 (BioGRID) [PMID 35271311]; DECR2 (BioGRID) [PMID 35271311]; DENND10 (BioGRID) [PMID 35271311]; DHX15 (BioGRID) [PMID 35831314]; DHX16 (BioGRID) [PMID 35271311]; DHX29 (BioGRID) [PMID 35271311]; DHX30 (BioGRID) [PMID 35271311]; DHX9 (BioGRID) [PMID 35271311].
CAPZB interacts with DISC1 (IntAct/BioGRID) [PMID 29961565]; DLAT (BioGRID) [PMID 35271311]; DLD (BioGRID) [PMID 26344197]; DLST (BioGRID) [PMID 35271311, 35831314]; DMWD (IntAct/BioGRID) [PMID 19615732]; DNAJA1 (BioGRID) [PMID 35271311]; DNAJA2 (BioGRID) [PMID 35271311]; DNAJB11 (BioGRID) [PMID 35271311, 35831314]; DNAJB12 (BioGRID) [PMID 35271311]; DNAJB6 (BioGRID) [PMID 35271311]; DNAJC10 (BioGRID) [PMID 35271311]; DNAJC21 (BioGRID) [PMID 35271311]; DNM2 (BioGRID) [PMID 35831314]; DNMBP (BioGRID) [PMID 35271311]; DOCK7 (BioGRID) [PMID 35271311, 35831314]; DOK2 (IntAct/BioGRID) [PMID 31980649]; DRG1 (BioGRID) [PMID 35271311]; DUSP8 (BioGRID) [PMID 27432908]; DYNC1H1 (BioGRID) [PMID 35271311, 35831314]; DYNC1I2 (BioGRID) [PMID 35271311]; DYNC1LI1 (BioGRID) [PMID 35271311, 35831314]; DYNC1LI2 (BioGRID) [PMID 35271311, 35831314]; DYNLL1 (BioGRID) [PMID 35271311]; DYNLRB1 (BioGRID) [PMID 35271311]; DYNLT1 (BioGRID) [PMID 35271311].
CAPZB interacts with DYRK1A (BioGRID) [PMID 30979931]; ECT2 (BioGRID) [PMID 31586073]; EDC4 (BioGRID) [PMID 35271311]; EDRF1 (BioGRID) [PMID 35271311]; EEA1 (BioGRID) [PMID 35271311]; EEF1A1 (BioGRID) [PMID 35271311]; EEF1B2 (BioGRID) [PMID 35271311]; EEF1E1 (BioGRID) [PMID 35271311]; EEF2 (BioGRID) [PMID 35271311]; EFTUD2 (BioGRID) [PMID 28515276]; EGLN3 (IntAct/BioGRID) [PMID 26972000]; EIF2B1 (BioGRID) [PMID 35271311]; EIF2S1 (BioGRID) [PMID 35271311]; EIF2S2 (BioGRID) [PMID 35271311]; EIF2S3 (BioGRID) [PMID 35271311]; EIF3A (BioGRID) [PMID 35271311]; EIF3B (BioGRID) [PMID 35271311]; EIF3C (BioGRID) [PMID 35271311]; EIF3D (BioGRID) [PMID 35271311]; EIF3E (BioGRID) [PMID 35271311]; EIF3G (BioGRID) [PMID 35271311]; EIF3H (BioGRID) [PMID 35271311]; EIF3I (BioGRID) [PMID 35271311]; EIF3J (BioGRID) [PMID 35271311]; EIF3K (BioGRID) [PMID 35271311].
CAPZB interacts with EIF3L (BioGRID) [PMID 35271311]; EIF3M (BioGRID) [PMID 35271311]; EIF4A1 (BioGRID) [PMID 35271311]; EIF4A2 (BioGRID) [PMID 35271311]; EIF4A3 (BioGRID) [PMID 23084401]; EIF4B (BioGRID) [PMID 35271311, 35831314]; EIF4E (BioGRID) [PMID 35271311]; EIF4ENIF1 (BioGRID) [PMID 35271311]; EIF4G1 (BioGRID) [PMID 35271311]; EIF5 (BioGRID) [PMID 35271311]; ELAVL2 (BioGRID) [PMID 35271311]; ELK4 (IntAct/BioGRID) [PMID 31980649]; ELOB (BioGRID) [PMID 35831314]; ELOC (BioGRID) [PMID 35271311, 35831314]; ENAH (BioGRID) [PMID 35271311]; ENTR1 (BioGRID) [PMID 35271311]; EPRS1 (BioGRID) [PMID 35271311]; ERC1 (BioGRID) [PMID 35271311]; ERH (BioGRID) [PMID 35271311]; ESR1 (IntAct/BioGRID) [PMID 21182205, 33731348]; ESR2 (BioGRID) [PMID 29509190]; EWSR1 (BioGRID) [PMID 35271311]; EXOC4 (BioGRID) [PMID 35271311]; EXOSC4 (BioGRID) [PMID 35271311]; EXOSC9 (BioGRID) [PMID 35271311].
CAPZB interacts with EZH2 (BioGRID) [PMID 36517590]; FAM120A (BioGRID) [PMID 35271311]; FAM50A (BioGRID) [PMID 35271311]; FAM83H (BioGRID) [PMID 35271311]; FAM98A (BioGRID) [PMID 35271311]; FANCD2 (BioGRID) [PMID 31180492]; FAR1 (BioGRID) [PMID 35271311]; FARSA (BioGRID) [PMID 35271311]; FASN (BioGRID) [PMID 35271311]; FAU (BioGRID) [PMID 35271311]; FBP1 (BioGRID) [PMID 32041737]; FBXO28 (BioGRID) [PMID 33961781]; FBXO6 (BioGRID) [PMID 22268729]; FEN1 (BioGRID) [PMID 35271311]; FGD5 (BioGRID) [PMID 33762435]; FHL2 (BioGRID) [PMID 33961781, 35271311]; FHL3 (BioGRID) [PMID 35271311]; FIG4 (BioGRID) [PMID 35271311]; FIP1L1 (BioGRID) [PMID 35271311]; FKBP15 (BioGRID) [PMID 35271311, 35831314]; FKBP5 (BioGRID) [PMID 35271311]; FKBP8 (BioGRID) [PMID 35271311]; FLII (BioGRID) [PMID 35271311]; FLNA (IntAct/BioGRID) [PMID 26496610, 35271311]; FLNB (BioGRID) [PMID 35271311].
CAPZB interacts with FLNC (BioGRID) [PMID 35271311]; FN1 (IntAct/BioGRID) [PMID 19738201]; FN3KRP (BioGRID) [PMID 35271311]; FNBP1L (BioGRID) [PMID 35271311]; FOXO1 (BioGRID) [PMID 36964488]; FUBP3 (BioGRID) [PMID 35271311]; G3BP1 (BioGRID) [PMID 35271311]; G3BP2 (BioGRID) [PMID 35271311]; GABARAPL1 (IntAct) [PMID 20562859]; GABARAPL2 (IntAct) [PMID 20562859]; GAK (IntAct/BioGRID) [PMID 26496610]; GAPDH (BioGRID) [PMID 35271311]; GEMIN5 (BioGRID) [PMID 35831314]; GFRA1 (BioGRID) [PMID 35831314]; GH1 (IntAct) [PMID 17353931]; GLI1 (BioGRID) [PMID 26603838]; GLUD1 (BioGRID) [PMID 35271311]; GMFB (BioGRID) [PMID 35271311]; GNL3 (BioGRID) [PMID 35271311]; GPBP1L1 (BioGRID) [PMID 35271311]; GPI (BioGRID) [PMID 35271311]; GRB2 (IntAct) [PMID 12577067]; GRN (IntAct) [PMID 26370502]; GSDMA (BioGRID) [PMID 35271311]; GSN (BioGRID) [PMID 35271311].
CAPZB interacts with GSPT1 (BioGRID) [PMID 35831314]; GTF2I (BioGRID) [PMID 35271311]; H1-0 (BioGRID) [PMID 35271311]; H1-10 (BioGRID) [PMID 35271311]; H1-2 (BioGRID) [PMID 35271311]; H2BC3 (BioGRID) [PMID 27248496]; H2BC9 (IntAct/BioGRID) [PMID 30021884]; HADHA (BioGRID) [PMID 35271311]; HADHB (BioGRID) [PMID 35271311]; HASPIN (IntAct/BioGRID) [PMID 32707033]; HDAC6 (BioGRID) [PMID 35676659]; HDGF (BioGRID) [PMID 35271311]; HEATR6 (BioGRID) [PMID 35831314]; HECW2 (BioGRID) [PMID 24163370]; HEXA (BioGRID) [PMID 22863883]; HEXIM1 (BioGRID) [PMID 29845934]; HIGD1A (BioGRID) [PMID 35271311]; HIP1 (BioGRID) [PMID 35271311]; HIRA (BioGRID) [PMID 35271311]; HNRNPA0 (BioGRID) [PMID 35271311]; HNRNPA1 (BioGRID) [PMID 35271311]; HNRNPA2B1 (BioGRID) [PMID 35271311]; HNRNPA3 (BioGRID) [PMID 35271311]; HNRNPC (BioGRID) [PMID 35271311]; HNRNPD (BioGRID) [PMID 35271311].
CAPZB interacts with HNRNPDL (BioGRID) [PMID 35271311]; HNRNPF (BioGRID) [PMID 35271311, 35831314]; HNRNPH1 (BioGRID) [PMID 35271311]; HNRNPH2 (BioGRID) [PMID 35271311]; HNRNPK (BioGRID) [PMID 35271311, 35831314]; HNRNPM (BioGRID) [PMID 35271311]; HNRNPR (BioGRID) [PMID 35271311]; HNRNPU (BioGRID) [PMID 35271311]; HOOK3 (BioGRID) [PMID 28718761]; HS2ST1 (BioGRID) [PMID 35271311]; HSBP1 (BioGRID) [PMID 35271311]; HSD17B10 (BioGRID) [PMID 35271311]; HSDL2 (BioGRID) [PMID 35271311]; HSP90AA1 (BioGRID) [PMID 35271311]; HSP90AB1 (BioGRID) [PMID 35271311]; HSP90AB2P (BioGRID) [PMID 35271311]; HSPA1A (BioGRID) [PMID 32687490, 35271311]; HSPA1B (BioGRID) [PMID 32687490, 35271311]; HSPA4 (BioGRID) [PMID 35271311]; HSPA5 (BioGRID) [PMID 35271311, 36042349]; HSPA7 (BioGRID) [PMID 32687490, 35271311]; HSPA8 (BioGRID) [PMID 20884878, 32687490, 35271311]; HSPA9 (BioGRID) [PMID 35271311]; HSPD1 (BioGRID) [PMID 35271311]; HSPE1 (BioGRID) [PMID 35271311].
CAPZB interacts with HUWE1 (BioGRID) [PMID 25147182]; IARS1 (BioGRID) [PMID 35271311]; IDE (BioGRID) [PMID 35271311]; IGF2BP1 (BioGRID) [PMID 35271311]; IGF2BP3 (BioGRID) [PMID 35271311]; IKBKE (IntAct) [PMID 17353931]; ILF2 (BioGRID) [PMID 35271311]; IMMT (BioGRID) [PMID 35271311]; IMPDH2 (BioGRID) [PMID 35831314]; INF2 (BioGRID) [PMID 35271311]; ING5 (BioGRID) [PMID 35271311]; IPO5 (BioGRID) [PMID 35271311, 35831314]; IPO8 (BioGRID) [PMID 35271311]; IQGAP1 (IntAct/BioGRID) [PMID 26496610]; IRS4 (BioGRID) [PMID 35271311]; ITCH (BioGRID) [PMID 35271311]; ITGA4 (BioGRID) [PMID 22623428]; ITPR1 (BioGRID) [PMID 35271311]; ITPR2 (BioGRID) [PMID 35271311]; ITPR3 (BioGRID) [PMID 35271311]; JUN (IntAct) [PMID 25609649]; JUND (BioGRID) [PMID 35271311]; JUP (BioGRID) [PMID 27684187]; KARS1 (BioGRID) [PMID 35271311]; KCNK3 (IntAct) [PMID 36012204].
CAPZB interacts with KGD4 (BioGRID) [PMID 35271311]; KHDRBS1 (BioGRID) [PMID 35271311]; KHSRP (BioGRID) [PMID 35271311]; KIAA1671 (BioGRID) [PMID 33961781, 35271311]; KIF14 (BioGRID) [PMID 31586073]; KIF20A (BioGRID) [PMID 31586073]; KIF22 (BioGRID) [PMID 35271311]; KIF23 (BioGRID) [PMID 31586073, 35271311]; KIF2A (BioGRID) [PMID 35271311]; KIF5B (BioGRID) [PMID 35831314]; KLC1 (BioGRID) [PMID 35831314]; KPNA2 (BioGRID) [PMID 35271311]; KPNB1 (BioGRID) [PMID 35271311]; KRAS (BioGRID) [PMID 27684187]; KTN1 (BioGRID) [PMID 35271311]; L1TD1 (IntAct) [PMID 25702638]; LANCL1 (BioGRID) [PMID 35271311]; LARP1 (BioGRID) [PMID 35271311, 35831314]; LARP4B (BioGRID) [PMID 35271311]; LARP7 (BioGRID) [PMID 29845934]; LARS1 (BioGRID) [PMID 35271311]; LGALS3BP (BioGRID) [PMID 35271311]; LIMA1 (IntAct/BioGRID) [PMID 26496610, 35271311]; LIN7A (BioGRID) [PMID 35271311]; LIN7C (BioGRID) [PMID 35271311].
CAPZB interacts with LMO7 (BioGRID) [PMID 35271311]; LONP1 (BioGRID) [PMID 35271311]; LRCH2 (BioGRID) [PMID 35271311]; LRPPRC (BioGRID) [PMID 35271311]; LRRC59 (BioGRID) [PMID 35271311]; LRRFIP1 (BioGRID) [PMID 35271311]; LRRFIP2 (BioGRID) [PMID 35271311]; LRRK2 (IntAct/BioGRID) [PMID 20876399, 31046837]; LSM12 (BioGRID) [PMID 35271311]; LSM14B (BioGRID) [PMID 35831314]; LSM2 (BioGRID) [PMID 35271311]; LTV1 (BioGRID) [PMID 35271311]; LUC7L2 (BioGRID) [PMID 35271311]; LUZP1 (BioGRID) [PMID 35271311]; LYAR (BioGRID) [PMID 35271311]; LYZ (BioGRID) [PMID 35271311]; MAD2L1 (BioGRID) [PMID 35271311]; MAGOH (BioGRID) [PMID 23084401]; MAGOHB (BioGRID) [PMID 35271311]; MAP1LC3B (IntAct) [PMID 20562859]; MAP3K3 (IntAct) [PMID 14743216]; MAP3K7 (BioGRID) [PMID 35271311]; MAP9 (BioGRID) [PMID 35271311]; MAPK1 (BioGRID) [PMID 35271311]; MAPK3 (BioGRID) [PMID 35271311].
CAPZB interacts with MAPRE1 (BioGRID) [PMID 35271311]; MAPRE2 (BioGRID) [PMID 35271311]; MAPT (IntAct) [PMID 35063084]; MARF1 (BioGRID) [PMID 35271311]; MARK2 (IntAct/BioGRID) [PMID 26496610, 32707033]; MARK3 (IntAct/BioGRID) [PMID 25852190, 35271311]; MARS1 (BioGRID) [PMID 35271311]; MBIP (BioGRID) [PMID 35271311]; MBNL1 (BioGRID) [PMID 35271311]; MCC (IntAct/BioGRID) [PMID 17353931, 35271311]; MCFD2 (BioGRID) [PMID 26344197]; MCM2 (BioGRID) [PMID 25963833, 35271311]; MCM4 (BioGRID) [PMID 35271311]; MCMBP (BioGRID) [PMID 35831314]; MDC1 (BioGRID) [PMID 22990118]; MDH2 (BioGRID) [PMID 35271311]; ME2 (BioGRID) [PMID 35271311]; MEAF6 (BioGRID) [PMID 35271311]; MEPCE (BioGRID) [PMID 17643375, 29845934]; MICALL1 (BioGRID) [PMID 35271311]; MINK1 (IntAct/BioGRID) [PMID 32707033]; MKI67 (BioGRID) [PMID 35271311]; MOSPD2 (IntAct) [PMID 29858488]; MPRIP (BioGRID) [PMID 35271311]; MRM3 (BioGRID) [PMID 35271311].